# GOBP_ENDOMEMBRANE_SYSTEM_ORGANIZATION

Organism: Homo sapiens
Source: MSigDB 2026.2.Hs, GO biological process

endomembrane system organization

Members (558):
CHMP4B AP3D1 BLZF1 VPS13B PHETA1 GOLGA8A CXCR4 ASAP1 TARDBP RAB10 RAB1C DYNC2H1 TRIP10 CDC42 ZFYVE27 AP1B1 DNM2 FHDC1 FA2H ATP6AP1 RAB29 PLSCR1 RIMBP2 SYNGR3 SH3GLB1
CLCN3 TOR1AIP2 BAG5 RAB3GAP1 GOLGA5 RETREG3 NCLN VRK1 BET1 ZFP69B TMPRSS12 LRRK2 EMC6 PLN TMED2 CSNK1A1 OBSL1 VPS25 COG8 SYNJ1 ANXA8L1 HOOK1 PTPRC NUP155 GOLGA8Q
RAB1A TRAPPC11 F2RL3 DOP1B SYNGR4 ATL2 COLEC12 EMC9 GARIN1A MAPK1 GOLGA6B XKR8 IZUMO3 ACBD3 RAB1B SNAP29 COG5 DNM1 ANO7 CLPTM1L S100A10 AP3S1 REEP1 RTN1 TLCD1
SYNGR2 WHAMM P2RX7 POLR2M RFX2 CAV1 GOLGA8M PDCD6IP TMCO1 TMEM63B MAP2K2 PLEC FNBP1 GCC2 CCDC38 GOLGA8DP PRX GSN AHNAK PLK1 DOC2B ABCA7 TMEFF2 CHMP3 PLSCR5
CAMSAP3 PLSCR2 COL5A1 PRRT2 SNX10 CLASP2 GPER1 RPH3A RAB2B VTA1 BLOC1S1 CNP TMEM41B WASH3P SEC61A1 STX19 CAV2 SPACA1 STX6 BIN3 SERINC5 RAB3A CTDNEP1 TMEM201 RAB8A
RAB22A USP6NL USO1 JAGN1 ATP6V1H ATP10A ANO6 CLASP1 VPS51 PFN4 ATP8B1 SRGN GARIN4 STAM2 TRIM72 RAB3GAP2 TMED5 PACSIN1 ATP6V0B COG2 CRYZL2P-SEC16B EMC3 WNK1 CHMP4BP1 REEP4
ABCD2 SYT9 SHTN1 MVB12A TMEM33 STX1B LMAN1 EHD3 A4GALT PLEKHF2 STX4 CPLX2 NEMP1 CAMLG RAB5IF XKR9 VCPIP1 CHMP1A ZPBP ATP6V1A HID1 REEP3 RAB43 HOOK3 ARL1
GARIN1B CHMP4C RAB38 YIPF4 ARFGEF2 SPINK2 BAIAP2L2 NPLOC4 MVB12B FNBP1L RPH3AL UBE2I PRKCB ACRBP DTNBP1 SEC16B RTN3 VPS37B SPTBN5 MAPK15 FBXW8 REEP6 RAB18 HTT ATP8B3
SERINC3 HPS4 ABCA1 GOLGA8S OSBP COG7 ANO9 ATP6V0C ACTL9 DMKN GET4 ANK3 GOLGA6A MIR26A1 GAK CAVIN2 TRAM1L1 RNF26 ATP8B2 ATP6V1D UBR4 LNPK VMP1 GOLPH3 PRKD1
XKR4 CUL7 XRCC4 SYTL4 TMCC1 GOLGA2 IQGAP1 AGFG2 ZMPSTE24 MAP2K1 ZW10 ZNF501 NHERF1 DMTN TRAPPC12 SPPL2C WASHC4 ARHGAP21 RAB2A TOM1 AKTIP PHETA2 VDAC2 STX17 MTSS1
ANO3 OPTN TMEM147 CHMP5 ABCD1 AP1G1 SNX1 SYT4 GOLGB1 BAG6 ANO4 AP1S2 SNX19 XKR6 SNX18 PRMT5 HGS CHN2 MYOF PTPRN TSG101 SQSTM1 CAV3 EMC10 HPS6
TMED3 ARL8B REEP2 GOLGA8B KCNE1 SLC9A8 PTEN CSNK1D CFAP65 SEC16A NOX1 MMGT1 STX11 GOLGA8K BROX BIN2 RILP HOOK2 NOMO3 MAPK3 TMEM170A BLOC1S6 BANF1 YIPF7 PLD3
NOMO1 RNF112 PRKCA VPS36 CLN3 RTN2 RCC1 MTSS2 TMED7 ATP6AP2 ATL1 CAMSAP2 UBAP1 ANK2 HPS3 VPS37C RNASEK SNX3 VPS4A VAPB BNIP1 ARFGEF1 USP50 EMD NOMO2
BLOC1S2 TRAPPC8 PLD4 GORASP2 GOLGA8H TMED9 PDCL2 SYT5 FHIP1B STX2 CHMP6 XKR7 EMC8 GOLGA8IP PRKN MICALL2 RAB11A SNAP47 USP8 LMNA SOD1 ARMH3 ACTL7A MICALL1 ANXA2
CPLX1 ATL3 VPS28 DEGS1 SOX30 AP1S3 ANO5 SNX9 WASHC5 STXBP1 PI4K2A PLK3 AGFG1 SYNGR1 AP1S1 CHMP7 GET1 PACSIN3 VPS18 BAIAP3 COG3 FASLG TMED10 RBSN DMPK
RAB27A RAB7A STAM PI4K2B SPAST LMNB2 MYH9 BAIAP2 ILK DNAJC13 HUWE1 TOR1B GOLGA8O EPB41L3 SNAP23 RAB30 ATR EMC2 VPS37A CPLX4 PALS1 PLEKHM2 SYT2 CLU RAB6B
SNX33 CDK1 AR ATG9B SYT8 SYT11 PLSCR3 WDR83OS UGCG SEC23IP LAPTM4B CR1 DOC2A RAB33B VAMP7 CCDC136 VPS37D LYSMD3 BLOC1S3 PADI4 SNAP25 CPLX3 ATG9A WASL TBC1D20
VPS4B PLSCR4 LPCAT3 CORO1C PDCD10 SGTA AP1M1 FAM174B DYM PACSIN2 TOR1AIP1 PAFAH1B1 MYCBPAP UNC13D TMEM9 SNF8 CHMP1B ANKLE2 ATP6V0A1 HACE1 FER1L5 TMEM43 GOLGA6C SPTSSB CYLC1
SYT1 TRPC5 GOLGA8R COG4 ATP8B4 LYST LEMD2 EEA1 STK25 SCARB2 SYT7 EMC4 GOLPH3L GET3 VPS11 SLC35D3 SNX5 BIN1 SMPD1 VTI1A COG6 TJAP1 SMPD4 EHD2 REEP5
VTI1B ARHGEF7 BAIAP2L1 SYP GOLGA8T TLCD2 TGFB2 UBL4A AKAP8L MYO18A EMC7 LPIN1 AKAP9 SERINC2 EMP2 ATP6V1F MAFB LAMTOR1 TRDN SYNE1 SPTBN1 GOLGA8CP CHMP4A HDAC3 TRAM1
MYRF YIPF5 SYT13 OSBPL2 PIK3C3 HPS1 TMED1 TRIP11 SIRT2 VAMP4 HPS5 GORASP1 ANXA8 TLE6 MIR138-1 GOLGA8N F2R COG1 ALS2 TRAM2 AP3B1 PLEKHF1 NEK6 SERP1 PDE4DIP
GOLGA6D CHMP2A KNL1 TANGO2 EMC1 EIF2AK3 FLOT1 DES TOR1A VPS33B GOLGA8J NDRG1 STEEP1 EXOC8 NUP93 TMED4 RTN4 YWHAZ SURF4 CHMP2B CCDC47 ARL6IP1 STX5 DCTN1 LMNB1
GBF1 AP3S2 ZPBP2 ZBED3 IST1 AP3M1 STX18 TMED6

Exact source: GO:0010256
